Organism: Homo sapiens
Source: ChEA3 tissue library, skin
Content: genes co-expressed with the factor in samples of this tissue

Co-expressed genes (300):
CCNA1, HBZP1, RP11-351I21.7, TRBV4-3, HBA2, CST4, MT3, RP11-265D19.6, GSN, TRH, RP11-432M8.13, RP11-132A1.6, IFNA2, BRD3, MT4, TMEM183AP1, HBA1, LIM2, AMIGO3, RP11-432M8.9, CPLX1, RP11-73E17.3, SPANXN3, TMIGD3, RP11-432M8.8,
IGFBP6, NEUROG2, NPPC, KISS1R, CA4, SCRT1, RP11-396C23.3, CD81, MBD3L2, AC243734.1, RP11-955H22.2, SPINK1, RP11-468N14.5, AZGP1P2, PTP4A3, MAFA, DDAH2, GLUD1, ABI3, CSHL1, KRTAP13-4, RPL18AP3, GCNT1P4, FOXO1B, MBD3L3,
TXN, IFI6, CTAGE10P, CKB, CRYBA2, SLC8B1, RP1-276J11.3, ISG15, TIMP1, RP11-342M1.7, RP11-432M8.2, SPANXN5, FGFRL1, SULT1C2P2, RP11-756D7.1, RP11-468N14.4, FCRLB, OAZ1, RIPPLY1, RTN4R, IFNA7, UTF1, UBE2SP1, AC130360.8, LY6E,
FSHB, LEUTX, TMEM174, OR6B3, PNMA1, NPTXR, PHLDA2, CDY11P, POU5F1P3, PI16, TMEM160, FAM89B, PHOSPHO1, C6orf15, FGF19, CALY, RP11-99E15.3, MBD3L5, IRF7, RP11-347C12.9, CA6, TFPI2, RP11-541E12.1, TMSB4X, DIO3,
C8B, AZGP1, TPPP, MCOLN1, COX6CP4, RPL13AP, PRDX1, AGPAT2, PTGER1, TEX36, SLC6A8, YIF1B, ARC, RP11-807H22.5, GPX1, MIDN, AC007325.2, POU5F1, RP4-640E24.1, GADD45G, ADIRF, RP11-554D14.1, HELT, KRTAP13-1, CCK,
FCN3, UNC93B7, CTD-3105H18.5, PRAMEF8, GSR, SLC17A7, UOX, NEFM, FDXR, SUSD2, SNRPEP8, CTC-320C6.1, CTB-25J19.1, PRDM12, IFNA10, GATD3, CLLU1-AS1, SNAI1P1, CRYBB1, TAMALIN, PPIAP22, FXYD5, SOX2, ARGFX, UBE2SP2,
RP11-630H24.3, NDUFAF8, MYF5, S100A4, RCN2, PLCB3, TMEM191B, DEFA11P, LCN1P1, NSG2, GOT2P1, ATP6AP1, MARK2P5, VN1R17P, RP11-432M8.14, TRGV11, GJA4, CPNE6, ORAI1, MBL3P, RP11-56O18.1, EI24P3, TSPY15P, ISCU, NHERF2,
ATP6V0C, PCNPP2, GET4, CHST2, PTGES, HTRA3, ASMTL, RPL12P46, TUBB3, BSG, ERVV-2, AZU1P1, RP11-726G23.2, RP11-101K23.1, LMAN2, MT1A, ISL2, RP11-282M24.1, FSTL3, AF011889.5, TSPAN15, OR5S1P, WNT1, AC016708.2, SLX1A,
GALP, GNGT2, LARP1P1, STMN4, UCHL1, LRPAP1, NDUFS5P4, VSIG10L, PRAMEF7, FKBP1B, ENPP1, RP11-479G22.7, MARCKSL1, ETV4, UBE2S, MTHFD2P2, GAST, RP11-216M21.4, SQSTM1, SLC22A14, WNT9A, TCN2, TRIM53CP, SCN1B, UCP1,
S100A6, UBE2M, ATP6V1E1, ECHS1, ADAMTS4, TUBB2A, CLC, CLTA, EMP3, C11orf96, NIPA1, AC009237.5, AC087499.4, TAL2, SEPTIN14P2, HS3ST5, PKM, RP11-573D15.1, TMEM52, RP5-1055C14.6, KPTN, GRIN1, USP17L14P, CDKN1C, MT1G,
MT1X, RNASEH2C, BUD31P1, RP11-476I15.6, RP11-1008M1.1, GRN, CSTB, POU5F1P2, WLS, MRPL41, RP11-420H19.1, PLEKHB2, KLK15, JAM3, RP5-944M2.4, COL4A3, SERPINB6, PIN1, HBM, RP11-304C16.2, CTXN1, SMPD1, NGEF, KRTAP27-1, CD99,
RP11-807H22.6, TPRA1, PTRH1, MRAS, XXBAC-B444P24.10, INPP1, EMC10, CAVIN3, ANTKMT, SPRYD3, CHST7, IGKV1OR1-1, FOLR3, TRIM49B, CKBP1, A4GALT, DCXR, RP11-96J19.4, B4GAT1, AC007326.1, RP11-174O3.4, TRIM8, NES, AC208162.1, AC225828.1

Transcription factor: NEUROG1 (neurogenin 1)
